GO term: calcium-independent cell-matrix adhesion
Species: Mus musculus
Database: Gene Ontology annotations
Description: The binding of a cell to the extracellular matrix via adhesion molecules that do not require the presence of calcium for the interaction.
Identifier: GO:0007161
Parent terms: is a cell-matrix adhesion
Aspect: biological process
Evidence codes: IBA biological aspect of ancestor; IDA direct assay; IGI genetic interaction; ISO sequence orthology

Genes annotated directly (3):
- Fn1 (fibronectin 1): acts upstream of or within, IDA PMID:19651211
- Itgb1 (integrin beta 1 (fibronectin receptor beta)): acts upstream of or within, ISO
- Vwa2 (von Willebrand factor A domain containing 2): acts upstream of or within, IDA PMID:19651211; IGI with UniProtKB:P05556 PMID:19651211 | involved in, IBA
